Organism: Homo sapiens
Source: Harmonizome dataset DISEASES Text-mining Gene-Disease Association Evidence Scores
Set type: disease
Association: gene-disease associations from automated text-mining of biomedical literature
Measurement: association by text-mining

Genes (118):
- SYP (synaptophysin)
- ENO2 (enolase 2)
- GFAP (glial fibrillary acidic protein)
- SMARCB1 (SWI/SNF related BAF chromatin remodeling complex subunit B1)
- OLIG2 (oligodendrocyte transcription factor 2)
- SPAG11A (sperm associated antigen 11A)
- RBFOX3 (RNA binding fox-1 homolog 3)
- SPAG11B (sperm associated antigen 11B)
- TP53 (tumor protein p53)
- PRKAR1A (protein kinase cAMP-dependent type I regulatory subunit alpha)
- OLIG1 (oligodendrocyte transcription factor 1)
- NELL2 (neural EGFL like 2)
- NES (nestin)
- TTR (transthyretin)
- MIB1 (MIB E3 ubiquitin protein ligase 1)
- ATP2A3 (ATPase sarcoplasmic/endoplasmic reticulum Ca2+ transporting 3)
- PLS1 (plastin 1)
- NELL1 (neural EGFL like 1)
- SOX6 (SRY-box transcription factor 6)
- MKI67 (marker of proliferation Ki-67)
- SMUG1 (single-strand-selective monofunctional uracil-DNA glycosylase 1)
- PCNA (proliferating cell nuclear antigen)
- MYCN (MYCN proto-oncogene, bHLH transcription factor)
- MAP2 (microtubule associated protein 2)
- FBLN1 (fibulin 1)
- CD4 (CD4 molecule)
- NF2 (NF2, moesin-ezrin-radixin like (MERLIN) tumor suppressor)
- PDGFD (platelet derived growth factor D)
- SYNE1 (spectrin repeat containing nuclear envelope protein 1)
- HTR2C (5-hydroxytryptamine receptor 2C)
- STC1 (stanniocalcin 1)
- PTBP1 (polypyrimidine tract binding protein 1)
- SETD2 (SET domain containing 2, histone lysine methyltransferase)
- PTGER4 (prostaglandin E receptor 4)
- SAG (S-antigen visual arrestin)
- BIN1 (bridging integrator 1)
- SETD1A (SET domain containing 1A, histone lysine methyltransferase)
- NKX2-1 (NK2 homeobox 1)
- GZMA (granzyme A)
- DAP (death associated protein)
- SNRPN (small nuclear ribonucleoprotein polypeptide N)
- SYN1 (synapsin I)
- IDH1 (isocitrate dehydrogenase (NADP(+)) 1)
- NDRG1 (N-myc downstream regulated 1)
- APP (amyloid beta precursor protein)
- CSTB (cystatin B)
- GPX3 (glutathione peroxidase 3)
- HAVCR1 (hepatitis A virus cellular receptor 1)
- MYCL (MYCL proto-oncogene, bHLH transcription factor)
- TCN2 (transcobalamin 2)
- B3GAT1 (beta-1,3-glucuronyltransferase 1)
- LUM (lumican)
- GHRH (growth hormone releasing hormone)
- NEFH (neurofilament heavy chain)
- ATRX (ATRX chromatin remodeler)
- GLI2 (GLI family zinc finger 2)
- AQP1 (aquaporin 1 (Colton blood group))
- VIM (vimentin)
- GADD45A (growth arrest and DNA damage inducible alpha)
- TRPC6 (transient receptor potential cation channel subfamily C member 6)
- APOLD1 (apolipoprotein L domain containing 1)
- TWIST1 (twist family bHLH transcription factor 1)
- CDH1 (cadherin 1)
- SLC5A7 (solute carrier family 5 member 7)
- CD99 (CD99 molecule (Xg blood group))
- HCRT (hypocretin neuropeptide precursor)
- NOTCH3 (notch receptor 3)
- NOTCH4 (notch receptor 4)
- FN1 (fibronectin 1)
- PDGFRB (platelet derived growth factor receptor beta)
- KRT18 (keratin 18)
- BSG (basigin (Ok blood group))
- PIDD1 (p53-induced death domain protein 1)
- EPOR (erythropoietin receptor)
- CA2 (carbonic anhydrase 2)
- GNRH1 (gonadotropin releasing hormone 1)
- ADM (adrenomedullin)
- MSTN (myostatin)
- KRT5 (keratin 5)
- MYC (MYC proto-oncogene, bHLH transcription factor)
- KRT20 (keratin 20)
- PDGFRA (platelet derived growth factor receptor alpha)
- DRD2 (dopamine receptor D2)
- KRT7 (keratin 7)
- MAG (myelin associated glycoprotein)
- LIFR (LIF receptor subunit alpha)
- CYP2C9 (cytochrome P450 family 2 subfamily C member 9)
- IFNB1 (interferon beta 1)
- MSH2 (mutS homolog 2)
- MTR (5-methyltetrahydrofolate-homocysteine methyltransferase)
- CYP3A4 (cytochrome P450 family 3 subfamily A member 4)
- CD19 (CD19 molecule)
- SRC (SRC proto-oncogene, non-receptor tyrosine kinase)
- CD44 (CD44 molecule (IN blood group))
- DHFR (dihydrofolate reductase)
- STAT5A (signal transducer and activator of transcription 5A)
- CYP2D7 (cytochrome P450 family 2 subfamily D member 7 (gene/pseudogene))
- CBS (cystathionine beta-synthase)
- LYVE1 (lymphatic vessel endothelial hyaluronan receptor 1)
- CYP2D6 (cytochrome P450 family 2 subfamily D member 6 (gene/pseudogene))
- PRL (prolactin)
- OSM (oncostatin M)
- TLR9 (toll like receptor 9)
- HLA-A (major histocompatibility complex, class I, A)
- CD7 (CD7 molecule)
- MGMT (O-6-methylguanine-DNA methyltransferase)
- PPIG (peptidylprolyl isomerase G)
- BCO1 (beta-carotene oxygenase 1)
- SST (somatostatin)
- ADA (adenosine deaminase)
- TIMP2 (TIMP metallopeptidase inhibitor 2)
- PRF1 (perforin 1)
- HLA-C (major histocompatibility complex, class I, C)
- IGF1 (insulin like growth factor 1)
- CALCA (calcitonin related polypeptide alpha)
- FGF2 (fibroblast growth factor 2)
- EIF2AK3 (eukaryotic translation initiation factor 2 alpha kinase 3)
- DNMT3B (DNA methyltransferase 3 beta)

Gene list: cerebrum cancer
A supratentorial cancer that is located_in the cerebrum. (Human Disease Ontology, DOID_368)
